Organism: Rattus norvegicus
Source: Gene Ontology annotations
Aspect: molecular function
Evidence codes: IDA direct assay; ISO sequence orthology

Genes annotated directly (1):
- Vdr (vitamin D receptor): enables, IDA PMID:8179318; ISO

GO term: calcitriol binding
Binding to calcitriol. Calcitriol (1,25-dihydroxycholecalciferol) is the hormonally active form of vitamin D3.
Identifier: GO:1902098
Synonyms: 1,25-dihydroxycholecalciferol binding; 1,25-dihydroxyvitamin D3 binding; 1alpha,25(OH)2 vitamin D3 binding; 1alpha,25(OH)2D3 binding; 1alpha,25-dihydroxycholecalciferol binding; 1alpha,25-dihydroxyvitamin D3 binding
Parent terms: is a D3 vitamins binding
